GO term: cellular response to cell-matrix adhesion
Species: Canis lupus familiaris
Database: Gene Ontology annotations
Description: Any process that results in a change in state or activity of a cell (in terms of movement, secretion, enzyme production, gene expression, etc.) as a result of cell-matrix adhesion.
Identifier: GO:0071460
Parent terms: is a cellular response to stimulus
Aspect: biological process
Evidence codes: IEA electronic annotation

Genes annotated directly (1):
- CDKN2B (cyclin dependent kinase inhibitor 2B): involved in, IEA
